Structure: Dv3 neuroblast
Species: Drosophila melanogaster
Database: Alliance of Genome Resources curated wild-type expression
Description: Neuroblast 3 of the ventral deutocerebrum.
Identifier: FBbt:00005962
Parent terms: is a ventral deutocerebral neuroblast

Genes expressed here (1):
- tll (tailless): (embryonic stage 11, in situ reporter) PMID:12835380
